AN3 CA
Homo sapiens, Harmonizome dataset Klijn et al., Nat. Biotechnol., 2015 Cell Line Gene Expression Profiles

Set type: cell line
Association: gene-cell line associations by differential expression of gene across cell lines
Measurement: gene expression by RNA-seq

High expression (1046):
MMADHC, COPG2, MALSU1, HDDC2, TTYH1, KLHDC10, MEST, REEP2, TSPYL2, CTXN1, SMO, BCL7C, LINC01278, ARHGAP19, BTBD3, C1QL4, BCORL1, HOXC6, AASS, FGD1, DPCD, CITED1, IFT22, TSNAXIP1, ID3,
SEPTIN11, TPK1, DIPK2A, BCOR, TEAD2, DBN1, HDAC3, DLX1, BUD23, SPRY2, LRRC49, BRD8, RWDD1, LGALSL, LIPA, NT5C3B, DLX2, CHST14, RGS10, PNCK, FOXD2-AS1, VARS1, RANBP17, NDUFB8, PBX2,
C1orf54, PPIC, TIAL1, RAB34, MIR762, SLC35A4, LMAN2, ALDH7A1, KIF11, MARVELD1, SPRY1, ATP6V1G2-DDX39B, RND2, DDX39B, FGFR1, POMZP3, MORN4, FOXD2, STX10, ATOH8, PARD6A, KAZALD1, LMO4, MEX3B, RNF216P1,
LRRC74BNL, HDAC8, OGA, MIR4690, HOXA5, IDE, DDX50, H2AC20, PDCD11, HAUS7, ZNF625-ZNF20, TUBB4A, PRKACA, FOXC1, ZBTB9, PJA1, DCTN4, HMGN5, LIN7B, XXYLT1, CCNJ, TRA2A, KRABD3, SEC24C, CBARP,
ABHD16A, PEG10, TAF11, SMARCD3, SUFU, BOC, ACTR1A, NEIL2, CIB2, ANKRD31, LRRC73, PRR3, ARF5, TMUB1, AGPAT1, EMC9, ELOVL5, DUSP6, ZNF219, SF3B5, LSM2, MTG1, SLC29A4, KAZN, SUPV3L1,
PIK3R1, SPATA2L, CCNB1, LRWD1, KCNN1, UBTD2, CBY3, XTBD1, ECI2, SAR1A, HINT1, IFIT5, SIX5, MIER3, UBA1, EFNB3, COTL1, CCNQ, SAT2, FANCE, KLHDC3, H2AC12, TMEM120A, FTO-IT1, GNL1,
PCSK4, SEMA6A, CHST6, LOC100128288, COXFA4L2, FAM53C, CACNB3, TMEM88, LOC100131655, ZNF346, ZKSCAN3, TLE2, ODF2, RUVBL2, ANXA6, KATNA1, MMP11, PDE4B, HSPA4, FRA10AC1, TAF5, EIF4EBP2, NPM3, LINC01144, ZSCAN16-AS1,
RNF8, H1-4, CDH23, TP53I13, SNORA53, PPP2R5D, ACAT2, HNRNPA0, ATAT1, ZNF329, GPR162, SLC43A2, HIP1, HELLS, NICOL1, IL17RD, TSPAN33, CA5BP1, LINC00310, LOC100653137, MTA2, NFIB, NFIA, GPRASP2, DDAH2,
MYL6B, ZNF853, TSPAN6, ATP6V0E2-AS1, CDC23, CA14, ARMCX5-GPRASP2, GPX4, VASH2, HARS2, KIFC1, FAM241B, MARCHF2, PCGF6, H3C2, NACC2, PTMS, MAML1, PALM, BTRC, GCAT, CSNK2B, ZMAT2, RPPH1, ARL4A,
YTHDC2, STOX1, DBF4B, ATP5MK, TIMP1, CNPY4, PHF13, IMPDH1, PIN4, ZNF467, ZNF641, USP9X, BAZ1B, KIAA1191, PLEKHA4, LMF1, RFX2, CD320, LOC100507634, RNA28S5, CWC27, RP9P, WBP11, RMRP, ZEB1,
RCN3, H4C3, PTDSS2, PRPH, NUP43, KLHL7, NKAIN1, CERS1, STIMATE-MUSTN1, SPRY4, GLI1, CBX2, MIR4749, SOX4, ENTREP3, TMEM220, RNU2-2, MTFR1L, RNU2-1, SLC6A8, GOLGA2P7, ZNF20, TRAPPC13, EHMT2, UBL7,
RBM15B, ABCF2, DAXX, PTOV1, NOTCH4, RPL22L1, CACNA1G, STIMATE, TUSC2, COX15, BACC1, WDR55, POLR2M, SLC48A1, DYNLL1, LOC100129215, TEX14, GDF1, PSMB1, SSR4, NLGN2, CREM, IP6K1, CDK16, FAM151B,
EPOP, LINC01011, IRF2BPL, CBY1, VPS26B, GEMIN5, MAPK8IP1, RAET1K, LOC440300, PRRT1, DPF1, TRAIP, ZNF746, YIPF3, SNORA64, ZNF442, VPS37D, RN7SK, COX7C, PTCH2, FAM53B, APLP1, NFYA, LOC642423, NXPH4,
TSPYL4, IER5L, ZKSCAN5, PIP4K2B, HNRNPH2, TAF6, PHLDA3, MEGF11, CUEDC2, TCTN3, NBDY, RBM28, FSCN1, ZNF695, WDR46, FAM114A2, MACROH2A2, BCAP31, BAIAP2-DT, POMGNT2, ZNF93, SKP1, GCOM1, LOC100131347, MXD3,
ZNF358, RNF130, POLR3A, LOC100133091, ANKRD19P, ARHGAP19-SLIT1, MED14, ANKRD13B, LOC100506136, C19orf73, ZFHX2, GTF2H4, TEX56P, TCF7L1, ATP13A2, LOC100129518, POU6F1, SELENON, JMJD8, GFOD2, TMEM121, CEP162, DHX57, IQCN, GPM6B,
MIR1226, SSBP4, TPSG1, LSM5, GRK6, GSTA4, PIH1D1, OPLAH, PLEKHA8, DNAAF4, LRP3, PCGF2, TCP1, CNPY3, BLOC1S2, CRELD2, TIGD3, ATP8A1, RBM22, MIR497HG, MIR1915HG, EGFL8, MINDY4, SEPT5-GP1BB, RNASEK-C17orf49,
GLT8D2, SKIDA1, KANK1, LOC100505991, LINC01560, BCAS3, HDGFL2, ZNF319, BAHD1, SNTA1, IK, MMP25, SNRPC, SGCE, C6orf120, CHLSN, ZSWIM8-AS1, ZNF205-AS1, RPL36A-HNRNPH2, SEC11A, GSTM4, PDZD4, DNAJC9-AS1, ITPKA, LOC90784,
CD101, NRGN, PON2, BCL2L12, PRELID1, SNX3, LINC00663, UQCRQ, WBP1L, GLRX3, ZNF320, L3MBTL2, SEPTIN5, GNG5, SNORD50A, TMEM167A, LTV1, LZTS2, PPIB, TP53BP1, CUTC, UTP15, LRRC27, SEMA6C, MTRES1,
UNC119, ZNF211, NOPCHAP1, DNAJC18, PPP2R2D, CENPW, CHRNA10, CACNA1H, TTLL1, ARL3, HARS1, ATN1, VARS2, PDIA4, FCGRT, ARHGEF4, TNPO3, WDR11, TET1, CCDC13, LRFN1, ZUP1, TCTN1, MSI1, PSRC1,
AP4M1, PDGFC, LLGL1, XPNPEP1, ZNF433, PTPA, RASSF2, PLAC8L1, POM121C, LOC729162, COX7A2, LMBR1L, COXFA4, HAUS8, THAP7-AS1, ZNF3, GTF3C6, ZNF596, SNORA57, PSPN, SNORD83B, METRN, ZNF587B, CALR, LMNB1,
TEDC2, MUM1, SAMD11, RHBDL3, INAFM1, FKBPL, RMND5B, MTUS1, LOC100289495, INMT-MINDY4, DPH6-DT, ALDH18A1, ESYT1, VANGL2, PABPN1, SUCO, SIX1, PRMT1, MB21D2, ZNF658, NHP2, HNRNPAB, SNRNP48, LOC100130705, BORCS7-ASMT,
TMEM9, LCMT1, MECR, LINC01140, SERPINH1, CDK5RAP3, TXNDC15, ETV4, RSU1, FBXL6, MCUB, MPP2, FAM156A, EPHB4, PDE4D, SHISA5, BAG6, WDR25, TAF1C, GPC2, SEC24B-AS1, BOD1, AKR1C3, CARM1, MSH4,
EBPL, FKBP5, PGBD1, HSD17B1, LOC554206, SLC35B1, CHST5, SNORA20, ZNF709, PLD3, LOC100506679, CNN2, ALKBH4, CHEK2, POMT2, JPX, ANKHD1, ABHD8, AS3MT, NUTF2, C6orf47, HYOU1, BSCL2, NUP188, ACRV1,
SNX22, CWF19L1, BCL2L2-PABPN1, TXNDC17, NPIPA2, PTTG1, NR2F1, NPIPA3, TMEM51-AS1, NCAPG, EFEMP2, KDM5C, GPR137, FAM171A2, MUSTN1, MCRIP1, ZNF205, TJAP1, CBS, STUB1, HERC2P9, SSR2, PHF10, RNF5, ADO,
HOXA3, SIRT3, ZSWIM8, LDB1, NARF, EFCAB12, CABLES2, GNAI2, STEEP1, HABP4, BSG, PARD6G, SNRNP70, SELENOW, MATR3, SMARCA4, SRRM5, SEPHS1, SEPTIN8, CADM4, ANKHD1-EIF4EBP3, AGER, HSD17B4, CNIH2, KLHL17,
USP11, RNF215, RRP36, H2AC17, KIAA1586, GPR62, PAXIP1-AS2, LOC100505942, FBLN1, ACTA2, ECHS1, NAA10, PDCD2, SAP30, FUT2BP, XPO5, CDC25C, PASK, TRIM52-AS1, ZNF516, ICA1L, NME4, TMEM59L, FOXP4, TEX22,
FIBP, NOSIP, DCUN1D4, CBX8, PLEKHG2, USB1, PPFIA3, DACT3, PIGH, THOC5, EIF3IP1, GPR153, ARVCF, SNORD33, ATP5ME, NYAP1, ADAMTS7, NAA60, GAL3ST4, SMKR1, ADGRL1, PRRT2, LMOD1, ASCC1, P3H3,
PEX39, SFMBT1, PLXDC1, ATG10, FADS2, SLF2, ZNF232, AIFM1, GDI1, NUDCD3, MSS51, RNFT2, SLC25A28, HSPA12A, USP39, SCARNA10, PSMC2, PI4K2A, SPRN, FAAP20, C1QL1, PCM1, POTEKP, ZNF354A, ASAP3,
NENF, BLVRA, UCK1, COX8A, MLF2, POLD2, ZNF428, P3H1, TBX1, BMPR1A, ZNF771, SNORD50B, SMIM8, LRRC37A3, MAD2L2, PSMG4, LOC729088, LOC100506596, NCOA5, TBCD, MOSPD3, ADISSP, PPP2R5B, DDOST, NGFR,
CCNE1, TCF7, IPO11, CCDC167, FCRLB, FKBP10, HEBP2, H4C5, ARHGEF25, SAXO2, ZNF48, SRP19, STK25, SNORD35B, TBP, ZNF439, EFTUD2, P4HA1, CTNNA1, TOP2B, PHTF2, SCARNA2, SNORA26, ADAM11, KIF1C,
RSPH4A, JMJD1C-AS1, CCSER2, CHD3, TYRO3, PMS2P5, MIR3682, CRLF1, LRRC75B, GLDC, UBE2F-SCLY, KATNAL2, ZNF555, CPT1C, ZNF30, RACK1, LOC100289098, ERCC2, ZNF608, APH1A, USP32, BIRC5, LOC148709, NAT14, FGFBP3,
RPP30, SNORD100, SNORA52, PRMT7, LOC730098, NEURL4, NAA38, CMTR1, AP2A1, ZNF689, PPP4C, TIMM8B, MMS19, TRIB2, LAG3, SH3PXD2B, CSTF2T, ECD, CYB5D1, CCDC150, PRICKLE4, HLA-L, ATP5PO, NRDC, P4HA2,
NUDT1, BBLN, ITGA7, GHRLOS, LOC284009, PDIA6, SDHAF3, MDH2, ZWINT, GPR137C, KCTD20, GPER1, LAMB2P1, C8orf58, KLHDC8B, MAOA, CAMK2N1, CA11, USP28, AKIRIN1, MRPL18, TTC23, PRKCSH, AMIGO1, TMED9,
TMEM203, CCNI, IFTAP, RPL37, RIOK1, C12orf60, SPCS2P4, ATG9A, PAX6, FAAHP1, PLEKHO1, ZNF318, ATP5MF-PTCD1, PRKAR2B, DXO, PROCA1, NRBP1, IGFBP2, TRIM26, ID1, CDK20, CTDNEP1, SERAC1, PIDD1, FUT8,
CENPT, ATP6V1F, EIF3A, GATA2, E2F2, LOC100335030, ZDHHC16, TDRD3, SNORD14E, SRRT, QARS, MAST1, SLC25A3, DIRAS1, DNAJC4, OPRL1, NISCH, LOC100506634, COPS4, ATP6V1C2, PITX1, WDR83OS, EWSR1, TGFB3, POGLUT2,
SKP2, ZFP30, SH3BGRL, MUL1, RNASEK, ALKBH5, GLIPR2, CDK2AP1, SLC25A23, TCAP, REPS1, DENND10, HIP1R, RTN4RL2, WHR1, MORN2, RPS23, NUDT3, QRICH2, CSRNP2, SPEF1, FANCG, TBCA, GFM2, ZNF814,
TBX10, TPGS2, PIGS, CAMK2G, FASTK, SRP14, TXN2, ROGDI, FAM8A1, SPNS1, RP9, SF3B3, GABBR1, GRK4, ZNF627, ODAD4, PLPPR2, GSTM2, TMT1A, TPPP, CNBD2, PGP, PRR22, AP3B1, SNX17,
QPCTL, BEGAIN, RNF135, TRAPPC14, CLTB, MOV10, RSBN1L, NODAL, KIF15, SEPTIN6, PEMT, MVB12B, CCR10, PIMREG, TBC1D13, H3C4, RNF10, MSH5, ATRIP, SMAD5-AS1, ID2, NDUFA6, EFNA3, TBC1D10B, RWDD2A,
SSBP2, UFD1, ARID1A, MSH5-SAPCD1, SPAG5, LOC646903, SEMA3F-AS1, SAMD1, PSMA2, NR2F6, DENND5A, MSANTD2, ATP5MF, SLC26A10P, RPS24, VKORC1, DDX49, TRAFD1, PEX1, VWA5B2, NLRP9, MDH1B, IL13RA1, KLC3, CHRD,
PGGT1B, ZNF875, KIF7, ZDHHC4, LINC00471, UPF3B, MCM10, ZSWIM7, TMEM97, TMEM150C, ERV3-1, GFPT2, PALD1, ATP8B5P, FAM89B, ADGRB2, PHAX, WDR41, SRRM3, LOC100130856, UNC119B, PGD, NRN1L, SNORD52, BCL9,
MANF, HAPLN3, SNORD83A, C11orf71, UROS, SMNDC1, SFT2D1, KIAA1549, ZNF396, PRCP, SNORD4B, CDH24, TOLLIP-DT, STPG3-AS1, SCARB1, CHCHD1, STK32C, BRSK2, SUOX, PCYOX1L, RBM10, VMO1, ZSCAN2, TRUB1, NDUFA2,
SRM, RNF145, PHF7, NOC3L, BRAT1, EXTL2, CACNA2D2, VIPAS39, DOCK3, ABT1, BPGM, RPS18, TMSB4X, DCAKD, SLC2A4, GNMT, CD99, DNAH10, AP3M1, NPIPA1, FHAD1

Low expression (547):
THADA PDHX ARFGEF2 THOC7 SRSF8 PTPN2 GCC2 IFT70A PECR LOC100506639 PLEKHF2 SLC39A8 CAPN7 MRE11 FLJ13224 NEK7 YLPM1 USP25 AMN1 ZNRF2 GCA DCUN1D1 USP53 ATP6V1G1 CFAP45
TMOD3 LINC00630 LOC100132356 PLP2 TRIM47 ZSCAN12 PRORSD1P SPOP ZNF140 ATG7 ACBD3 SWAP70 JAK1 ZNF518A WDTC1 MSANTD4 ZNF10 SLC44A1 IMMT RMDN1 AMMECR1 EHHADH MTHFS SETD7 CYP4V2
BCAP29 RALGPS2 SPTSSA SLC35F5 ALKBH3 MLKL ZSWIM6 EYS OGFRL1 GCSAM KLF12 ST20-MTHFS UBE2E3 RAB7A STX16-NPEPL1 PTBP3 ARFGEF1 CCDC91 IGF1R GGH TMEM245 PFKP C21orf91 APIP SEMA4A
TAGLN2 NMI PCNX2 NSF TSNAX-DISC1 VGLL4 FBXO41 DKFZP586I1420 RGMB-AS1 MCCC1 NUTM2A-AS1 SLC5A10 UQCRC2 MAP3K2 HSPH1 AP5S1 MAP3K13 FAM241A CEP350 HLA-F-AS1 VPS13A-AS1 CETN3 CREB3L2 TESMIN MEF2A
DYNLT3 ZNF718 RHOBTB1 SEC14L1P1 SERPINI1 ATXN1 MAP3K5 HDGF RPRD1B PKD1L2 KCNMB3 RDH14 KDM3A SACK1G ARL8B NT5C1B-RDH14 OPN3 LYPLAL1 FBXO32 STAU1 ATP2B1 NUBPL FAM24B-CUZD1 EXOC8 COMMD8
MT1F LMO7 FAM167B TBC1D23 COQ5 ZMPSTE24 BROX LACC1 MRPS28 GSAP DPY19L2P2 FAM81A PHC3 PSD3 C3orf49 RPS6KA3 LOC100134091 IFIH1 STK26 C9orf152 EPM2AIP1 TRIM59 AGAP11 ITPR3 BDNF-AS
NIPAL1 RAB10 NAB1 ZC3H12C PCMTD1 AKAP9 EML2 MACIR ENO2 DNAJC13 RMND5A THUMPD3-AS1 CD46 ATP13A3 FUT4 HLA-A CDK17 KNTC1 SLC35H1 LOC439994 BACH1 ASH1L TTI1 MLH1 KLHL31
UCHL3 GSDMD LDAH RNF115 POLE4 WASHC4 FABP5 KMO CRBN LAMA2 PDLIM5 DNAH3 ABCA5 SAMD10 ANG ANKRD28 LOC286190 FRG1BP ACADM ATP6V1C1 NUFIP2 GPR19 C3orf52 ESF1 PCED1B
PUS7L TOGARAM1 GOLPH3L ANAPC5 ETV7 RTN4 FAM107B YIPF6 G3BP1 SKIC3 EEA1 TRNT1 QNG1 EMC3 RAB22A COBLL1 XPOT ZFC3H1 PPP1R15B BIRC6 UBALD2 ATP1A1 PNPO PALM2AKAP2 IAH1
NR1D2 ITPRID2 LYPD1 FAM111B HACD2 ANKRD12 OXR1 CHM TBC1D4 TMEM102 ASXL2 SUSD1 PRRG4 PTAR1 CEBPD GPR39 AUH LRRCC1 SLC9A6 MVP PSEN1 STAMBPL1 PPTC7 FBRS FAR2
TSPAN31 PIK3CB METTL25 ARHGAP32 LEPROT SLC33A2 ESCO1 CDC42EP3 VDR ACOX1 OSBPL9 INSIG2 PIWIL4 IRS2 PAWR ATP1A1-AS1 TPCN1 NIBAN1 USP24 MGST2 HLA-H EPHA4 VPS13A PRR5L UTP23
SMG7-AS1 GBP1 ATP2B1-AS1 VPS13C ZNF609 SDCCAG8 PRXL2A RNASE4 NBN ALDH3B2 LINC00667 RUNX2 TMCC3 RPE DPYD ANP32A-IT1 TRIM6 OTULINL EML2-AS1 TEC EFCAB13 UBE3B MDFIC DNAH11 MAP3K7CL
LTN1 STXBP2 KDM2B SH2D2A CTHRC1 CDCA7L FZD6 INO80D MLH3 ABHD10 JADE2 PDLIM1 NIPAL2 MAN1A1 BTG1 CBX3P2 BRPF1 MIR2110 PPP4R3B ELL2 NIPAL3 HDAC5 RAB3GAP2 DEMA1 RABL3
TAOK1 TRAF1 LACTB2 SLC39A10 MLLT6 TNS1 CEPT1 RICTOR DGKE ZBTB18 FBXO8 ARPC4-TTLL3 GALM SLC71A2 PTPRG-AS1 PSME4 EFR3A ANK3 AFMID MXD1 NRIP1 RPP25 TXNDC9 DPP7 GSTM3
PLPPR3 PRKD3 TMTC2 TNFSF12 PPM1H NEAT1 PAG1 STRN TM2D1 ACBD6 DDX27 PLEKHA5 IFT70B PPP3R1 BRCC3 THUMPD3 MFSD6 SPAG16 VIRMA STAT5B TGFB1 TAF1B SDC4 MANSC1 RNF213
ESYT2 SEC13 HLA-G MUC12 GCNT1 MICAL1 ELOVL7 TMEM106A TGFBR2 CCNH PLEKHH2 COX17 ACE CD302 SVIP SINHCAF DPM1 MTMR14 MOCOS H2AJ GK5 FBXO21 C9orf72 SERINC3 CPNE7
SPOPL MON2 SLC35A3 GEMIN8 ATM LOC100289097 BMAL2 FOXO1 LRRK1 XIAP LOC100506922 ARPC5 SLC25A40 FRMD4B H3-5 MAFG LNPEP PIPOX LY75-CD302 KANSL1L ARL9 GBP2 KCNK6 EXOSC10 PSMB8
RUNX1 SYMPK MPP7 RNF6 FAM117A GALNT6 ACAD9 PNPT1 ANKH MOSPD2 CHMP2B GPR160 NEXN-AS1 ZNHIT6 TNFRSF10A RNF43 C1orf74 PHF11 GALNT7 ME1 AHR NPIPB4 ATF5 EFNA5 RAB21
TMCO1 SYBU AGFG1 PHLDA2 MTBP CEBPZ MAST4 RNF144B KCTD9 STK17B ZFAND1 TLE4 NMB ETV3 STON2 MTF1 AKAP13 PPP1R36 SLC4A8 SRSF4 PELI2 ECHDC2 AFDN NRAS HSDL2
LRRC58 SLC71A1 GAREM1 DUS1L TXNIP NR3C1 NBAS SNX14 KLF6 DNASE1L1 ZNF732 MET PLAG1 POLR3B NPEPL1 OTUD4 CABLES1 MRPL17 LARGE2 DHRS1 MARCHF7 ULBP1 AP1G2 NUDT9 GPAT3
ETS1 MTR PHF3 MBNL3 IBA57 MIR573 ACSS1 F11R SEZ6L2 TSPAN5 RABGAP1L STPG4 NPR1 EDEM1 LBX2 NHS ELF4 TCIRG1 PRKAR2A-AS1 HYCC2 MYO6 RAB5A CADPS2 ANKLE2 CYB5R2
HECTD1 CCDC186 TRAM1 ZBED6 NABP1 IGSF9 CHRAC1 SMG1 PLEKHM3 UTP20 SBNO2 WNK1 CA13 FXYD5 ZFP36L2 DRAM2 HIVEP1 GNG4 EIF2D ARPC3 EDEM3 ZNF451
